Organism: Homo sapiens
Source: Harmonizome dataset Reactome Pathways 2014
Set type: pathway

Genes (50):
AAAS, BANF1, CCNB1, CCNB2, CDK1, CNEP1R1, CTDNEP1, EMD, LEMD2, LEMD3, LMNA, LMNB1, LPIN1, LPIN2, LPIN3, NEK6, NEK7, NEK9, NUP107, NUP133, NUP153, NUP155, NUP160, NUP188, NUP205,
NUP210, NUP214, NUP35, NUP37, NUP42, NUP43, NUP50, NUP54, NUP58, NUP62, NUP85, NUP88, NUP93, NUP98, PLK1, POM121, PRKCA, PRKCB, RAE1, RANBP2, SEH1L, TMPO, TPR, VRK1, VRK2

Gene list: Nuclear Envelope Breakdown
The controlled breakdown of the nuclear envelope in the context of a normal process. (Gene Ontology, GO_0051081)
Link: http://www.reactome.org/PathwayBrowser/#/R-HSA-2980766
